Organism: Homo sapiens
Source: DSigDB
Evidence: Therapeutic Target Database

Inhibitor (4):
ADORA2A ADORA2B ADORA1 ADORA3

Compound: CHEMBL221343
